Organism: Homo sapiens
Source: Harmonizome dataset GeneRIF Biological Term Annotations
Set type: biological term
Association: gene-biological term associations from literature-supported statements describing functions of genes
Measurement: association by literature curation

Genes (10):
- ACE (angiotensin I converting enzyme)
- TTR (transthyretin)
- PTPN22 (protein tyrosine phosphatase non-receptor type 22)
- APOE (apolipoprotein E)
- UCP3 (uncoupling protein 3)
- HPS5 (HPS5 biogenesis of lysosomal organelles complex 2 subunit 2)
- IL10 (interleukin 10)
- APOA5 (apolipoprotein A5)
- RHD (Rh blood group D antigen)
- IGF1 (insulin like growth factor 1)

Gene list: oldest
